# 1D-myo-inositol hexakisphosphate biosynthesis V (from Ins(1,3,4)P3)

Organism: Homo sapiens
Source: Biocyc, Enrichment Map gene sets

Genes (3):
- IPMK (inositol polyphosphate multikinase)
- IPPK (inositol-pentakisphosphate 2-kinase)
- ITPK1 (inositol-tetrakisphosphate 1-kinase)

Identifier: PWY-6554
